Organism: Schizosaccharomyces pombe
Source: PomBase single-locus phenotype annotations

Genes whose perturbation gives this phenotype (8):
- cdc24 (DNA replication protein Cdc24): cdc24-ts (amino_acid_mutation, Not assayed or wild type, reporter gene assay) PMID:27729451
- cdc27 (DNA polymerase delta subunit Cdc27): cdc27-D1 (partial_amino_acid_deletion, Not assayed or wild type, reporter gene assay) PMID:19798055
- crb2 (DNA repair protein): crb2delta (deletion, Other) PMID:10373582
- dna2 (DNA replication endonuclease-helicase Dna2): dna2-L1097S (amino_acid_mutation, Not assayed or wild type, reporter gene assay) PMID:27729451
- rad52 (DNA recombination mediator Rad52 (previously Rad22)): rad52delta (deletion, Other) PMID:10373582
- rad55 (DNA recombination mediator, RecA family ATPase Rad55/Rhp55): rad55delta (deletion, reporter gene assay) PMID:12628934
- rqh1 (RecQ type DNA helicase Rqh1): rqh1delta (deletion, reporter gene assay) PMID:19798055; rqh1delta (deletion, Other) PMID:10373582
- xlf1 (XRCC4-like factor xlf1): xlf1-AA (amino_acid_mutation, Not assayed or wild type, Plasmid maintenance assay) PMID:25533340

Phenotype: increased double-strand break repair via nonhomologous end joining
A cellular process phenotype observed in the vegetative growth phase of the life cycle in which the occurrence of double-strand break repair via nonhomologous end joining (NHEJ) is increased. NHEJ is the repair of double-strand breaks in DNA in which the two broken ends are rejoined with little or no sequence complementarity.
Identifier: FYPO:0003584
Synonyms: increased double-strand break repair via nonhomologous end joining during vegetative growth; increased NHEJ; increased nonhomologous end joining
Parent terms: is a abnormal double-strand break repair during vegetative growth
